Curated Gene Ontology annotations of one organism
Evidence codes: ISS sequence or structural similarity

extracellular region (cellular component, GO:0005576)
- PPY (Pancreatic polypeptide): located in, ISS

Organism: Tapirus pinchaque
